# solute:proton symporter activity

Organism: Sus scrofa
Source: Gene Ontology annotations
Aspect: molecular function
Evidence codes: IEA electronic annotation

Enables the transfer of a solute or solutes from one side of a membrane to the other according to the reaction: solute(out) + H+(out) = solute(in) + H+(in).

Genes annotated directly (1):
- CTNS (cystinosin, lysosomal cystine transporter): enables, IEA

Further genes annotated to more specific terms (14):
SLC45A2, SLC2A13, SLC16A3, SLC45A1, LOC100156854, SLC36A2, SLC36A1, SLC45A3, SLC25A22, SLC45A4, SLC46A1, SLC15A4, SLC36A3, SLC15A2

Identifier: GO:0015295
Synonyms: solute:hydrogen symporter activity
Parent terms: is a proton transmembrane transporter activity; is a solute:monoatomic cation symporter activity
Child terms with annotated genes: amino acid:proton symporter activity (4); carbohydrate:proton symporter activity (4); myo-inositol:proton symporter activity (1); peptide:proton symporter activity (2); lactate:proton symporter activity (2); folic acid:proton symporter activity (1)
